Disease: 3-methylcrotonyl-CoA carboxylase 1 deficiency
Species: Rattus norvegicus
Database: Rat Genome Database disease ontology annotations
Description: A 3-Methylcrotonyl-CoA carboxylase deficiency that has material basis in homozygous or compound heterozygous mutation in the gene encoding the alpha subunit of 3-methylcrotonyl-CoA carboxylase on chromosome 3q27.
Identifier: DOID:0080579
Synonyms: 3 alpha methylcrotonylglycinuria 1; 3-Methylcrotonylglycinuria I; MCC1D; MCC1 deficiency; MCCD Type 1; methylcrotonoyl-CoA carboxylase 1 deficiency
Parent terms: is a 3-methylcrotonyl-CoA carboxylase deficiency
Evidence codes: ISO sequence orthology

Genes annotated directly (1):
- Mccc1 (methylcrotonyl-CoA carboxylase subunit 1): ISO from CTD; ISO from OMIM; ISO from ClinVar PMID:11170888
